Organism: Homo sapiens
Source: Harmonizome dataset GeneRIF Biological Term Annotations
Set type: biological term
Association: gene-biological term associations from literature-supported statements describing functions of genes
Measurement: association by literature curation

Genes (35):
- QTRT1 (queuine tRNA-ribosyltransferase catalytic subunit 1)
- ENO2 (enolase 2)
- PRKCB (protein kinase C beta)
- PIK3CA (phosphatidylinositol-4,5-bisphosphate 3-kinase catalytic subunit alpha)
- SLC4A7 (solute carrier family 4 member 7)
- PTEN (phosphatase and tensin homolog)
- MAPK14 (mitogen-activated protein kinase 14)
- RRM1 (ribonucleotide reductase catalytic subunit M1)
- H3-3A (H3.3 histone A)
- BRAF (B-Raf proto-oncogene, serine/threonine kinase)
- APIP (APAF1 interacting protein)
- PPP1CA (protein phosphatase 1 catalytic subunit alpha)
- EDN1 (endothelin 1)
- SIRT1 (sirtuin 1)
- CTBP1 (C-terminal binding protein 1)
- CFTR (CF transmembrane conductance regulator)
- TK1 (thymidine kinase 1)
- KYAT1 (kynurenine aminotransferase 1)
- NAPRT (nicotinate phosphoribosyltransferase)
- CDKN2A (cyclin dependent kinase inhibitor 2A)
- SEPHS2 (selenophosphate synthetase 2)
- HPRT1 (hypoxanthine phosphoribosyltransferase 1)
- FCGRT (Fc gamma receptor and transporter)
- QTRT2 (queuine tRNA-ribosyltransferase accessory subunit 2)
- GSTP1 (glutathione S-transferase pi 1)
- NAMPT (nicotinamide phosphoribosyltransferase)
- SEPHS1 (selenophosphate synthetase 1)
- BAALC (BAALC binder of MAP3K1 and KLF4)
- CASP1 (caspase 1)
- CERS5 (ceramide synthase 5)
- CXCL12 (C-X-C motif chemokine ligand 12)
- TERT (telomerase reverse transcriptase)
- REN (renin)
- SLC28A2 (solute carrier family 28 member 2)
- CXCR4 (C-X-C motif chemokine receptor 4)

Gene list: salvage
